# small molecule transport: increased (Leu-Leu)

Organism: Saccharomyces cerevisiae S288C
Source: Saccharomyces Genome Database phenotype annotations

Genes whose perturbation gives this phenotype (9):
- NPR1 (serine/threonine protein kinase NPR1): null, classical genetics PMID:16361226
- UBR2 (putative ubiquitin-protein ligase UBR2): null, classical genetics PMID:16361226
- VPS8 (CORVET complex membrane-binding subunit VPS8): null, classical genetics PMID:16361226
- XRN1 (chromatin-binding exonuclease XRN1): null, classical genetics PMID:16361226
- SSN3 (cyclin-dependent serine/threonine protein kinase SSN3): null, classical genetics PMID:16361226
- HAL9 (Hal9p): null, classical genetics PMID:16361226
- CUP9 (Cup9p): null, classical genetics PMID:16361226
- YBT1 (bile acid-transporting ATPase YBT1): null, classical genetics PMID:16361226
- SRN2 (ESCRT-I subunit protein SRN2): null, classical genetics PMID:16361226

Parent terms: is a small molecule transport: increased
